Compound: CHLORAMPHENICOL PALMITATE
Species: Homo sapiens
Database: DSigDB
Evidence: approved drug, PubChem bioassay activity

Targets (1):
- AR (androgen receptor): Potency 29.8493 uM
